Organism: Homo sapiens
Source: miEAA, GO Annotations indirect mature

microRNAs (26):
- hsa-miR-4762-5p
- hsa-miR-7705
- hsa-miR-7152-5p
- hsa-miR-3977
- hsa-miR-1305
- hsa-miR-6841-3p
- hsa-miR-5699-3p
- hsa-miR-6748-3p
- hsa-miR-6826-5p
- hsa-miR-502-5p
- hsa-miR-511-5p
- hsa-miR-216b-5p
- hsa-miR-7162-5p
- hsa-miR-4705
- hsa-miR-3671
- hsa-miR-335-5p
- hsa-miR-1915-5p
- hsa-miR-186-3p
- hsa-miR-2115-5p
- hsa-miR-607
- hsa-miR-516a-3p
- hsa-miR-516b-3p
- hsa-miR-1283
- hsa-miR-6830-3p
- hsa-miR-335-3p
- hsa-miR-4421

microRNA set: positive regulation of hair follicle cell proliferation (GO:0071338)
